# NFX1 (nuclear transcription factor, X-box binding 1)

Organism: Homo sapiens
Source: ChEA3 tissue library, other lower GI
Content: genes co-expressed with the factor in samples of this tissue

Co-expressed genes (300):
UBR5, SPG11, USP34, RAB11FIP1P1, SMG1, CLN5, WDFY3, TIGD1, KMT2C, ARHGEF12, CYB5R4, ASH1L, UTRN, RALGAPA1, RP11-631M21.7, ARID1B, TRAPPC3L, NF1, MACF1, PSMD10P1, MAP3K4, SECISBP2, FBXO15, VPS13B, B4GALNT2,
GADL1, RNF138P1, SETD2, ADAM32, SRD5A1, MDN1, VPS13D, ARFGEF1, CHD2, MGA, BPTF, FCRL5, DDHD1, TRIP12, EPG5, AHNAK, KIAA0825, FBXO38, BIRC6, TET2, RP11-631M6.3, AC008072.1, RP11-749H20.3, SZT2, TMEM14EP,
ANKRD17, AC024560.3, DDX18P5, RP11-274J7.3, TAS2R3, SHOC1, VPS13C, BLTP1, CPLANE1, MYCBP2, MARK2P8, TAS2R30, RP11-157K17.5, MRTFB, NSD1, NUP98, SETX, CCDC169, SMAD2, SCAF8, CDK13, DDX18P1, RP11-484L7.2, FNTA, RP11-453N18.1,
UNC80, HECTD1, THADA, MYO9A, AKR1B15, ERVW-1, ZBED6, MBD5, RP1-37M3.8, MED13L, NOPCHAP1, ZNF333, HEATR5B, TASOR2, RP11-775J23.2, PGBD2, SMG1P3, AC096921.2, CYP46A1, RP11-767N6.2, WDR11, ATM, AP004289.1, SETP10, FGF13,
PRR14L, PCM1, ECPAS, RP11-455G16.1, ARIH1, TUBB8P1, ZNF638, PIK3C3, SHPRH, RP11-329J18.4, KIDINS220, YEATS2, LHFPL5, SNRPGP18, WFDC12, PDHA1P1, RP11-39E3.5, UBR1, TECRL, ARHGAP21, BRD10, DELEC1, RP11-539G18.1, RP11-182I10.2, AC006994.1,
RABGAP1, PSME4, DOCK7, ADGRA3, STARD9, MON2, KYNU, RP11-474L11.5, LRBA, ERCC6, USP24, RP11-315D13.1, EYA3, AL023806.1, AP002962.1, RP4-620E11.4, SETD5, AP000769.1, HERC1, AC002400.1, FAM186B, RPL36AP41, TP53BP1, TAS2R64P, BLOC1S5-TXNDC5,
RP11-393I2.2, VPS8, ARID2, INVS, AC092881.1, PNPLA5, AC000367.1, TPH2, RP11-536C10.3, ADNP, PRDX3P4, SLC2A3P4, ZSCAN30, GOLGB1, RP11-351O1.4, TEX35, ICE1, ALPK1, DYNC2H1, CLTC, DNAJC13, TMC2, HSPE1P11, ATP6V0E1P1, TESPA1,
UBE2CP1, SPATA6L, PTPN20, ZC3H11D, BRWD1, RELCH, NCBP1, KMT2A, TPP2, TRAPPC11, AVL9, IQCF3, RP3-522J7.5, SPTLC3, AC109631.1, RANBP2, STAG1, HECTD4, DST, NR2C2, ATG2B, PATJ, UBR3, ANKRD10, FBXL4,
CFLAR, CFAP69, DOP1A, SYNE1, TTC17, USP15, ALMS1, RP11-95I19.2, CTD-2554C21.2, RP11-317B17.4, PLEKHA5, SACK1A, CTD-2381F24.1, MAPK6P3, DICER1, HERC4, ATF7IP, NECTIN4-AS1, AL138479.3, AP000705.8, AC124312.1, PCF11, HYDIN2, ZNF621, ATR,
NANOGP5, FER, CTD-2540L5.9, HSPA8, USP17L7, RP11-95J11.1, PHB1P2, ZNF670-ZNF695, MAP1LC3BP1, RAB3GAP2, FNDC3B, ZNF471, ZFYVE9, RNF213, MKLN1, RP11-117N2.2, RP11-506H20.2, NUP160, PDS5A, RAD17P2, ATAD2B, RNF169, FOCAD, TAS2R13, RPL7P14,
RPL31P58, RP11-177N22.2, RP11-680L20.1, NIPBL, JMJD1C, KCNV1, RP11-420A21.1, ZBTB37, RP4-591B8.2, KDM3A, LRP6, SMCHD1, ZZZ3, PHKB, EFHC1, CLDN20, RP11-75A9.3, CEP192, RALGAPA1P1, BAZ2B, ZNF445, RGPD6, COPB2, RP11-214J9.1, TSEN15P2,
NEGR1, RP11-52I18.1, MESTP1, TTL, UBR2, DUTP7, CXCR6, ACACA, TPR, ZNF37A, TJP1, RALGAPB, ATP6V1G1P4, CCNB2P1, ZMYM2, ATXN7, CTC-250P20.1, RESF1, TSC1, PHF3, RP11-21M7.2, TOGARAM1, OSTCP8, IGFL3, PRDX2P3
